building
Homo sapiens, Harmonizome dataset GeneRIF Biological Term Annotations

Set type: biological term
Association: gene-biological term associations from literature-supported statements describing functions of genes
Measurement: association by literature curation

Genes (30):
- ADORA1 (adenosine A1 receptor)
- ALPP (alkaline phosphatase, placental)
- APP (amyloid beta precursor protein)
- ATXN10 (ataxin 10)
- B2M (beta-2-microglobulin)
- CDK2 (cyclin dependent kinase 2)
- CLDN1 (claudin 1)
- CLDN4 (claudin 4)
- CLDN7 (claudin 7)
- CRYAB (crystallin alpha B)
- CUL3 (cullin 3)
- DISC1 (DISC1 scaffold protein)
- DRD4 (dopamine receptor D4)
- EDAR (ectodysplasin A receptor)
- FANCG (FA complementation group G)
- KLHL12 (kelch like family member 12)
- MAP2K4 (mitogen-activated protein kinase kinase 4)
- MAPT (microtubule associated protein tau)
- NDEL1 (nudE neurodevelopment protein 1 like 1)
- PNPLA6 (patatin like domain 6, lysophospholipase)
- RPL7 (ribosomal protein L7)
- SEPTIN3 (septin 3)
- SEPTIN7 (septin 7)
- SOD1 (superoxide dismutase 1)
- STAU1 (staufen double-stranded RNA binding protein 1)
- TCTN2 (tectonic family member 2)
- TP53 (tumor protein p53)
- TP63 (tumor protein p63)
- TP73 (tumor protein p73)
- TTR (transthyretin)
